# gga-miR-1667-5p

Organism: Gallus gallus
Source: miRDB v6.0
Method: targets predicted by MirTarget, scored from 50 to 100; a score above 80 is most likely real

Predicted targets, score 80 to 90 (16):
QRICH1, PTBP2, TRPM7, DPH5, LIPI, CTNND2, KCNT2, DTNA, AAED1, SH3BP5, PPFIA1, GPT2, IQCB1, KCNH8, EGR4, TLCD4

Predicted targets, score 90 to 100 (4):
MTF1, ADAMTS5, SLC35D1, REV1

Transcript models since retired from RefSeq, score 80 or more (12):
- XM_003641125
- XM_015278496
- XM_015279833
- XM_015282623
- XM_015283021
- XM_015285152
- XM_015285153
- XM_015285154
- XM_015286648
- XM_015286879
- XM_015290003
- XM_015290629
